# propionyl-CoA carboxylase activity

Organism: Mus musculus
Source: Gene Ontology annotations
Aspect: molecular function
Evidence codes: IBA biological aspect of ancestor; IEA electronic annotation; IMP mutant phenotype; ISO sequence orthology; ISS sequence or structural similarity

Catalysis of the reaction: ATP + propanoyl-CoA + HCO3- = ADP + phosphate + (S)-methylmalonyl-CoA.

Genes annotated directly (2):
- Pcca (propionyl-Coenzyme A carboxylase, alpha polypeptide): enables, IMP PMID:11461925; IEA; ISS; IBA; 1 more
- Pccb (propionyl Coenzyme A carboxylase, beta polypeptide): enables, IEA; ISS; IBA; ISO; 1 more

Identifier: GO:0004658
Parent terms: is a CoA carboxylase activity
